# pancreatic carcinoma

Organism: Xenopus laevis
Source: Alliance of Genome Resources disease annotations
Evidence codes: IEA electronic annotation

A pancreas cancer that derives from epithelial cells located in the exocrine pancreas.

Associated genes (6):
- cdkn1a.L (cyclin-dependent kinase inhibitor 1A L homeolog): marker via orthology, IEA based on CDKN1A (Hsa)
- cdkn1a.S (cyclin-dependent kinase inhibitor 1A S homeolog): marker via orthology, IEA based on CDKN1A (Hsa)
- kdr.L (kinase insert domain receptor L homeolog): implicated via orthology, IEA based on KDR (Hsa)
- kdr.S (kinase insert domain receptor S homeolog): implicated via orthology, IEA based on KDR (Hsa)
- myc.L (MYC proto-oncogene, bHLH transcription factor L homeolog): implicated via orthology, IEA based on MYC (Hsa)
- myc.S (MYC proto-oncogene, bHLH transcription factor S homeolog): implicated via orthology, IEA based on MYC (Hsa)

Further genes annotated to more specific terms (165):
ace.L, ace2.L, ace2.S, adam9.L, adam9.S, adgrb1.L, adgrb1.S, agr2.L, agr2.S, akr7a2.L, akr7a2.S, alb.L, alb.S, anxa2.L, anxa2.S, anxa5.L, anxa5.S, apoc1.L, bmi1.L, bmi1.S, braf.L, braf.S, calr.L, calr.S, cbx7.L,
cbx7.S, cckar.L, cckar.S, cckbr.L, cckbr.S, ccnd1.L, ccnd1.S, cd40.L, cd40.S, cd59.L, cdk4.S, cdk6.L, cdk6.S, cldn4.L, cldn4.S, cxcr4.L, cxcr4.S, dnmt1.L, dnmt1.S, e2f1.L, e2f1.S, egf.L, faslg.L, faslg.S, fgf2.L,
fgf2.S, foxm1.S, foxm1p.L, fscn1.L, fscn1.S, fubp1.L, fubp1.S, glipr2.L, glipr2.S, got1.S, gstp1.L, gstt1.L, hdac1.L, hdac1.S, heatr1.S, hrg.L, hspa8.L, igf1r.L, igf1r.S, il4r.L, il4r.S, ins.L, ins.S, jak1.L, jak1.S,
kdm2b.L, kdm2b.S, l1cam.S, map2k1.L, map2k1.S, mapk1.L, mapk1.S, mapk10.L, mapk10.S, mapk8.L, mapk8.S, mcm7.L, mcm7.S, mdm2.L, mdm2.S, men1.L, met.L, met.S, mgmt.L, mgmt.S, mmp2.S, mmp9.2.L, mmp9.2.S, mmp9.S, muc4.L,
muc4.S, muc5ac.L, muc5ac.S, nfkb1.L, nfkb1.S, ntrk3.L, ntrk3.S, palld.L, palld.S, pax6.L, pax6.S, pik3cg.L, pik3cg.S, pik3r2.L, pik3r2.S, plat.L, pld1.L, pld1.S, pms1.S, ptprb.L, ptprb.S, ptprm.L, ptprm.S, rac1.L, raf1.L,
raf1.S, rala.L, ralbp1.L, ralbp1.S, rnf2.L, rnf2.S, rxra.L, rxra.S, serpina1.L, serpina1.S, smad10.L, smad10.S, smad2.L, smad2.S, smad4.L, smad4.S, smad7.L, smad7.S, smo.L, smo.S, tgfb1.L, tgfb1.S, tgfb2.L, tgfb2.S, tgfbr1.L,
tgfbr1.S, tgfbr2.L, tgfbr2.S, thbs1.L, thbs1.S, tmprss3.L, tsc2.L, tsc2.S, tymp.L, vegfc.L, vegfc.S, vegfd.L, vhl.L, vhl.S, vnn2.L

Identifier: DOID:4905
Synonyms: carcinoma of pancreas; exocrine pancreas carcinoma; pancreatic acinar carcinoma
Parent terms: is a malignant exocrine pancreas neoplasm; is a carcinoma
Child terms with annotated genes: pancreatic ductal carcinoma (138); pancreatic adenocarcinoma (73); pancreatic solid pseudopapillary carcinoma (2)
